Genetic Predisposition to Disease
Rattus norvegicus, Rat Genome Database disease ontology annotations

A latent susceptibility to disease at the genetic level, which may be activated under certain conditions.

Identifier: DOID:9000397
Synonyms: Genetic Predisposition; Genetic Susceptibility
Parent terms: is a Disease Susceptibility
Child terms with annotated genes: Tumor Predisposition Syndrome (7)
Evidence codes: ISO sequence orthology

Genes annotated directly (45):
- Abat (4-aminobutyrate aminotransferase): ISO from CTD PMID:21552517
- Abcb1a (ATP binding cassette subfamily B member 1A): ISO from CTD PMID:22311042
- Ace (angiotensin I converting enzyme): ISO from CTD PMID:18727619
- Adh1c (alcohol dehydrogenase 1C (class I), gamma polypeptide): ISO from CTD PMID:16404797
- Adora1 (adenosine A1 receptor): ISO from CTD PMID:19019667
- Adora2a (adenosine A2a receptor): ISO from CTD PMID:19019667
- Alad (aminolevulinate dehydratase): ISO from CTD PMID:20123609
- Aldh2 (aldehyde dehydrogenase 2 family member): ISO from CTD PMID:16404797
- Apex1 (apurinic/apyrimidinic endodeoxyribonuclease 1): ISO from CTD PMID:24036326
- Arhgef5 (Rho guanine nucleotide exchange factor 5): ISO from CTD PMID:29054765
- Bap1 (BRCA1 associated deubiquitinase 1): ISO from CTD PMID:24928783
- Cacna1c (calcium voltage-gated channel subunit alpha1 C): ISO from CTD PMID:28696432
- Cat (catalase): ISO from CTD PMID:35764155
- Chd4 (chromodomain helicase DNA binding protein 4): ISO from CTD PMID:35362730
- Cyp17a1 (cytochrome P450, family 17, subfamily a, polypeptide 1): ISO from CTD PMID:35764155
- Cyp2c6 (cytochrome P450, family 2, subfamily C, polypeptide 6): ISO from CTD PMID:27356304
- Egf (epidermal growth factor): ISO from CTD PMID:14514962
- Ercc1 (ERCC excision repair 1, endonuclease non-catalytic subunit): ISO from CTD PMID:24036326
- Ercc4 (ERCC excision repair 4, endonuclease catalytic subunit): ISO from CTD PMID:24036326
- Ercc5 (ERCC excision repair 5, endonuclease): ISO from CTD PMID:34182385
- Esr1 (estrogen receptor 1): ISO from CTD PMID:35764155
- Fcer1g (Fc epsilon receptor Ig): ISO from CTD PMID:18595682
- Gatad2a (GATA zinc finger domain containing 2A): ISO from CTD PMID:35362730
- Gpx1 (glutathione peroxidase 1): ISO from CTD PMID:35764155
- Gstm1 (glutathione S-transferase mu 1): ISO from CTD PMID:24036326
- Il10 (interleukin 10): ISO from CTD PMID:19222424
- Il1b (interleukin 1 beta): ISO from CTD PMID:22467534
- Il4r (interleukin 4 receptor): ISO from CTD PMID:30472377
- Jak2 (Janus kinase 2): ISO from CTD PMID:29047144
- Kcnj8 (potassium inwardly-rectifying channel, subfamily J, member 8): ISO from CTD PMID:19120683
- Mecom (MDS1 and EVI1 complex locus): ISO from CTD PMID:29047144
- Msh6 (mutS homolog 6): ISO from CTD PMID:29616133
- Msln (mesothelin): ISO from CTD PMID:35396937
- Mt2 (metallothionein 2): ISO from CTD PMID:27122239
- Myo18b (myosin XVIIIb): ISO from CTD PMID:29054765
- Ogg1 (8-oxoguanine DNA glycosylase): ISO from CTD PMID:24036326
- Pon1 (paraoxonase 1): ISO from CTD PMID:35764155
- Ppp3cc (protein phosphatase 3 catalytic subunit gamma): ISO from CTD PMID:29275364
- Rad51 (RAD51 recombinase): ISO from CTD PMID:22613844
- RT1-CE16 (RT1 class I, locus CE16): ISO from CTD PMID:3459889
- Slc6a3 (solute carrier family 6 member 3): ISO from CTD PMID:27219321
- Sod1 (superoxide dismutase 1): ISO from CTD PMID:35764155
- Tert (telomerase reverse transcriptase): ISO from CTD PMID:29047144
- Tgfa (transforming growth factor alpha): ISO from CTD PMID:14514962
- Xrcc3 (X-ray repair cross complementing 3): ISO from CTD PMID:22613844

Further genes annotated to more specific terms (6):
- Atm (ATM serine/threonine kinase)
- Chek2 (checkpoint kinase 2)
- Mad1l1 (mitotic arrest deficient 1 like 1)
- Mbd4 (methyl-CpG binding domain 4 DNA glycosylase)
- Smarca4 (SWI/SNF related BAF chromatin remodeling complex subunit ATPase 4)
- Smarcb1 (SWI/SNF related BAF chromatin remodeling complex subunit B1)
